GO term: positive regulation of protein localization to phagocytic vesicle
Species: Rattus norvegicus
Database: Gene Ontology annotations
Description: Any process that activates or increases the frequency, rate or extent of protein localization to phagocytic vesicle.
Identifier: GO:1905171
Synonyms: positive regulation of protein localisation in phagocytic vesicle; positive regulation of protein localisation to phagocytic vesicle; positive regulation of protein localisation to phagosome; positive regulation of protein localization in phagocytic vesicle; positive regulation of protein recruitment to phagosome; up regulation of protein localisation in phagocytic vesicle
Parent terms: is a positive regulation of protein localization; is a regulation of protein localization to phagocytic vesicle
Regulates: positively regulates protein localization to phagocytic vesicle
Aspect: biological process
Evidence codes: IEA electronic annotation; ISO sequence orthology

Genes annotated directly (3):
- Rab34 (RAB34, member RAS oncogene family): involved in, ISO
- Syt11 (synaptotagmin 11): involved in, ISO
- Zdhhc5 (zDHHC palmitoyltransferase 5): involved in, IEA; ISO
